Factor: Prox1 (prospero homeobox 1)
Species: Mus musculus
Database: ChIP-Atlas target genes
Method: ChIP-seq peaks within 1 kb of the transcription start site, averaged over public experiments; at most 1,000 genes are listed

Genes ranked by mean peak score (1000):
Otulin, Cacul1, Igf2, Cyp7a1, Slc26a8, Mapk14, Arsg, Frat1, Zfhx2, Tchhl1, Cfb, Adcy10, Foxa2, C6, Cobll1, Sult2a2, Mal2, Garem1, Zfp689, Leap2, Sult2a1, Emc6, Zfp1, Nnmt, C3,
Wfdc21, A630076J17Rik, Cyp3a13, Fcer1g, Amacr, Trak1, Sh3pxd2a, 2010003K11Rik, Ablim1, Asmt, Psen2, Rdh7, Gpt, Ndrg2, Chic2, Pros1, Ip6k2, Apof, Sema4g, Hsd17b2, Slc38a7, Retreg1, Gpx7, Serpina3m, Mup22,
Rpl36, Apon, Kng2, Sh2d4a, Hal, Zfand2b, Acvr1, Abhd11, Fga, Mup12, Gbp11, Cyp2a22, Tedc2, Faah, Pafah2, Mup20, Mup9, Xdh, Slc23a1, Chrdl2, Tnrc6c, Ptprd, Nf2, Rnf125, Slpi,
Lyst, Psme1, Pdik1l, Bhmt, Acnat2, Polg, Sult2a8, Cgnl1, Gsta3, Cth, Mgst1, Lipc, Wnt5b, Chd1l, Ca8, Ldb3, Rsad1, Zfyve1, Smyd1, Mup2, Cyp2a12, Slc40a1, Ces2e, Ugt2b1, Timd2,
Slc2a9, Nrg4, Ugt3a2, Shld1, Mup14, Mup16, Nadk2, Serpina1b, Sec24a, Fgl1, Acaa1b, Nr2c1, Ldha, Xrcc1, Mup11, Cers2, Agbl5, Mup15, Abca8b, Serpina11, Mup8, Sec16b, Chp1, Sec14l4, Fbxo6,
Ttpa, Maob, Pparg, Nr0b2, Slc25a48, Crls1, Cpb2, Mief2, Dppa3, Pnpla3, Sqor, Prune1, Mindy1, Tmem87b, Tmem11, Rnmt, Mug2, Mims1, Ca3, Acsl1, Mt2, Rab5if, Gbp7, Ifitm2, Eef2,
Acot1, Atf6, Slc35d1, Ttc7b, Snx10, Tmc1, Mup1, Pdzk1, Cd160, Ssbp3, Slc29a1, Mtus1, F9, Aspscr1, Gbp10, St6gal1, Exd1, Slc44a3, Mup17, Gbp6, 1600014C10Rik, Mat1a, Acot3, Ergic3, 6430550D23Rik,
Ugt2b36, Pacsin2, Abca6, Mup19, Acox2, Sephs2, Hacl1, Btd, Kmo, G6pc1, Crem, Cabcoco1, Atl3, Acot12, D630039A03Rik, Ggt6, Tas2r126, Coq8a, Itga1, 1110059E24Rik, Clock, Hpx, Phaf1, Acaa1a, Pde6h,
Cyp4f14, Mup7, Bcar3, Ddc, Elovl6, Tbc1d13, Keg1, Hp, Acmsd, Amy1, Arpin, Fitm2, Repin1, Gpd1, Pctp, Enpep, Cmbl, Slx9, Echdc3, Nr6a1, Zfp395, Snrk, Cited2, Ppp1r3b, Slc6a12,
Apoh, Ces1d, Asgr1, Tbcel, Rwdd3, 2900026A02Rik, Hsd17b4, Dapk1, Hgd, Sspn, F11, Mup18, Ca5a, Upp2, Crp, Trpm1, Dus3l, Sardh, Stap2, Nfib, Zfp750, Znrf1, Fads2, Tmem53, Armh1,
Btbd16, Rnase10, Fbxo8, Miga2, Hes6, Fam222a, Uqcrq, Mocs1, Hbs1l, Mospd3, Nqo2, Foxp1, Pck1, Entpd8, Slc17a4, Cyp2c39, Ccl9, Tm4sf4, Klk1b4, Lpin1, Igfals, Prdx3, Bche, A630095N17Rik, Cebpb,
Rdh9, Sorbs2, Fetub, Upb1, Bdh1, Srr, Slc7a2, Slc30a10, Cyp2d22, Hdhd3, Cd302, Pemt, Rab43, Aass, Cyp4f15, Lpar6, Rab4b, Slc22a4, Rassf5, Mlf2, Nudt12, Rbm47, Lnx2, Cyp2c54, Ghr,
Ttr, Ahcyl1, Plpp3, Spp2, Fam107b, Ormdl3, Aldh2, Aox1, Ankrd6, Eddm13, Mup21, Psmd3, Slc49a4, Rhobtb1, Marveld1, Gucd1, Aqp8, Bkgd, Cntrl, Fam169b, Slc15a5, Eepd1, Gfod1, Dhps, Inf2,
Ugt1a5, Cyp4a10, Xkr9, Pla2g6, Slco2b1, Eif3d, Mup10, Grb7, Tspan10, Orm2, Xylb, Lbp, Idh1, Ugt2b5, Ppip5k2, Gin1, Acadm, Nat2, Aox3, Ptp4a2, Cyp17a1, Ttc39c, Tada1, Smg6, Nr5a2,
Ikzf5, Acadsb, Rnf5, Smoc1, Nck1, Rps29, Ctse, Cpn2, Prlr, Mia2, Cbs, Kdm3a, Gm33989, Tank, Mmp14, Slc47a1, Slc25a10, Fgb, Ambp, Dram2, Cept1, Uroc1, Nostrin, Proc, Stub1,
Naa60, Meis1, Sult2a4, Cpn1, D5Ertd579e, Nsun4, Zfp148, Rbm25, Naprt, Tmem106b, Ces2a, Lcat, Gulo, Rdh16f2, Grtp1, Fam25a, Orai1, Klhl25, Mrap, Rusf1, Mme, Pink1, Ifih1, N4bp2, Stam,
Rdm1, Spns2, Slc17a1, Rnase4, Ang, Ubqln1, Mrpl2, Klc4, Cyp3a59, Depp1, Dsc2, Slc25a42, Serpina1d, Cyp27a1, Gstp3, Dmxl1, Serpina3k, Fmo1, Fgd4, Pus10, Mup13, Ces1b, Slc25a3, Orm1, Cyth1,
Slc22a7, C4b, Dhrs7, Mocs2, Arrdc4, Ifnar2, Abcd3, Osbpl5, Sorbs3, Emc9, Kng1, Tlr11, Tmco4, Gjb1, Atp6v0a4, Abhd2, Myd88, Smu1, Cyp2d26, Serpina1c, Cyp3a25, Cyp2c50, Pnpla6, Tars1, Saa1,
F2, Cyp1a1, Il18, Bco2, Albfm1, Rer1, Morn1, Frmd7, Fam53b, Dpyd, Errfi1, Gpr55, Tmbim6, Pkp4, Nabp1, Itih2, Tmc7, Lyn, Slc2a2, Eif4ebp2, Akr1d1, Arel1, C1rl, Col6a6, Nos1ap,
Nlrp12, Slc22a26, Tnfaip8l3, Stat2, Oxsm, Dmxl2, Slc6a13, Ndst1, Ogt, Tmcc3, Def8, Sdsl, Olig1, Cyp2c29, Habp2, Ankmy1, Nampt, Vwa2, Cnn3, Rffl, Sntg2, Gadd45gip1, Prg4, Dsp, A1bg,
Abcb11, Hsdl2, Cobl, Pbld1, Inhbc, Iah1, Pipox, Jade1, Epha1, Acly, Epas1, Selenop, Inpp5f, Brwd1, Dhx58, H6pd, Rcl1, Agpat2, Lrp1, Mrpl1, Casp8, Il1rn, Gcnt2, Aqp9, Gpld1,
Ube2u, Pla1a, Ugt2a3, Cys1, Tdrd7, Mn1, Abi1, Slc10a1, Palld, Osbpl1a, As3mt, Hsd17b13, Cfi, Sult2a3, Ilrun, Iqgap2, Nicn1, Garin5a, Emc10, Zfp236, Cideb, Akap7, Tefm, Cd164, Pnisr,
Serpind1, Ptch2, Lims2, Smpd2, Ppil6, Ceacam1, Nr1h4, Fbxo11, Dkk4, Cyp2c40, Ccny, Akr1b7, Ly6g2, Immp2l, Fas, Plekhg6, Prkag2, Cd47, Chdh, Eci2, Pdk1, Atxn7l1, Slc25a5, Rundc3a, Klhl33,
Arsa, Gnat3, Cyp2c70, Mbl1, Rara, Fmo2, Abcg8, Abcg5, Slc37a1, Arhgap23, Plin4, Csrp3, Cd36, Proser2, Stk38l, Urad, H4c14, Smim15, Arhgap24, Apcs, Irf9, Tmem176b, Tmem176a, Thrb, Zfp36l2,
Fam13b, C130074G19Rik, Prdx6, Tef, Gramd2b, Crybb3, Ahsg, Pla2g12a, Nags, Ndufaf4, Vnn3, Cyp2e1, Lcn2, Tor1aip2, Tor1aip1, Osbpl9, Dpp9, Ppm1b, Stra6l, Scfd2, Erc1, Klb, Cps1, Anks4b, Hnmt,
Deptor, Gns, Tnk2, Apob, Trmt13, Kynu, Map7d1, Smlr1, Hspb8, Olfm3, Ptprf, Saa4, Gys2, Abcc3, Timm8a1, Echs1, Plcg1, Tex14, Acsm3, Tmem144, Necab1, Rdh16, Fah, Depdc7, Ptp4a1,
Ces1e, Spag8, Sypl1, Slc22a1, Zfand4, Galnt9, Nap1l1, Nfix, Tfpi2, Serpina1e, Gpam, Hectd1, Mideas, Krt23, Acat3, Stt3b, Lrp2bp, Ctsb, Pex16, Csnk1d, Sptssb, Agpat1, Sstr3, Ap1m1, Etl4,
C1qbp, Serbp1, Gdpgp1, Cib1, Rnd1, Inmt, Clec2d, Aacs, Mup3, Pou2af2, Cyp2c69, Spon2, Dnajc25, Cers6, Ubl3, Lclat1, Gask1a, Gpr146, Hadh, Cxcl9, Retsat, Elmod3, C9, Il4ra, Rbp4,
Cxcl1, Dtx4, Mrpl35, Zbtb43, Cyp2c37, Thap2, Slc22a27, Atosa, Cs, Shmt2, Tmem120a, Magi3, Tspan31, Spata2l, Haao, Ces1c, Klkb1, Iyd, Nfe2l2, Acot4, Selenoo, Ptgfr, Oplah, Nr1h3, Rab1a,
Ces2g, Gsta2, Cish, H4c18, Acap2, Clmn, Porcn, Fxyd1, Hmgcs2, Pdia4, Uck1, Asph, Lpp, Cyp2d40, Hax1, Dglucy, Serpina6, Fzd5, Nin, Gstm6, Leprotl1, Cdcp1, Akap13, Thrsp, Tlcd3b,
Trib1, Grn, Bloc1s2, Zbtb12, Fads6, Erap1, Slc25a45, N4bp2l2, Cert1, Pdha1, Oasl1, Swsap1, Tmem219, Il22ra1, Qprt, Gabarapl1, Cyp4a31, Pcsk6, Tdo2, Tkfc, Pex19, Eif4ebp3, Slc35e2, Il15ra, Hsd3b7,
Zc3h12d, Gm20346, Dyrk3, Slc1a4, Vegfc, Cfh, Ptpmt1, Prkab1, Slc7a7, Pde4c, Cd40lg, Lims1, H4c3, Rtp3, Apoa2, Kxd1, Eapp, Rap1gap, Zc3h18, Tax1bp3, Zbtb10, Eef2k, Bmp2k, Mppe1, Mogat1,
Hpgd, Tcf7l2, Pcyt2, Tspan12, Dhx8, Smpd5, Rarres2, Igsf5, Adgrf5, Kdm4a, Ift43, Vamp8, Gm33887, Tie1, Coro1b, Or5m3b, Dlc1, Rdh1, Etnk2, Sh3d19, Arhgef37, Pde4b, Chuk, Synj2, Sqstm1,
Plk2, Nnt, Apoc3, Angptl1, Etf1, Mug1, Etnppl, Glyctk, Poc1a, Gatad2b, Smim13, Slco1a1, Pttg1ip, Mrtfb, Chd7, Slc26a1, Amt, Usp6nl, Ccnl1, Gsr, Dop1a, Slc35d2, Serpinf2, Ankrd9, Slc39a14,
Fggy, Snrpc, Stk40, Serpina5, Ptpn12, Crip2, Aqp4, Pld6, Phyh, Mpzl2, Fam50b, Nr1i3, Srpk2, Tmem37, Ces1f, Lin52, Aldh6a1, Mical2, Rrn3, Lrrk1, A1cf, Entpd5, Atg5, Mad2l2, Steap4,
Tex12, Sult1b1, Zbp1, Dpp4, H4f16, Rcan2, Crlf3, Dcun1d4, Zfp78, Msh5, C1qtnf3, Wfs1, Fyb2, Them4, Pnpo, Gmeb2, Pon2, Camk1d, Cald1, Slc25a25, Snx29, Got1, Cmtm8, Zfand6, Tlr3,
Ing3, Gstz1, Cln8, C8a, Cped1, Rgn, Selenoi, Tcim, Gcat, Colgalt2, Slc25a51, Uchl4, Gdi2, Cyp2j5, Ces2c, H2bc4, H2ac6, H4c17, Ciart, Tmem41a, Hsd17b14, Dido1, Vkorc1, Ralgapa2, Akr1c20,
Sirt7, Hsd11b1, Plscr2, Stard4, Omd, Tuba1c, Stag1, Wdr82, Trpm3, Trpc4ap, Tmem242, Zfp27, Dhrs3, Rab9, Itih4, Aff1, Rfx1, Gm12500, Ampd2, Ivd, Agmo, Pzp2, Irgq, Mrpl4, Anapc7,
Zfc3h1, Gtf2ird1, Sult1a1, Poglut3, Stx6, Fcgrt, Tmem147, Coq10b, Mtmr4, Spen, Fzd8, Polk, Fcho2, Ncald, Tmprss6, Lgr5, Plcd1, Zfp385b, Slc17a9, Nek2, Gadd45b, Fdxr, Tgif1, Plbd1, Nrros,
Napepld, Apoc2, Ccng2, Bag4, Cblb, Urah, Sesn1, Cep57l1, Tmem135, Spred2, Uox, Tacc2, Imp3, Tdp1, Efcab11, Dbi, 3110009E18Rik, Arhgef19, Ell2, Rabep1, Maz, Aadac, Rab11a, Cat, Polr3a
